Regulator: Mcm4 (minichromosome maintenance complex component 4)
Species: Mus musculus
Database: RegNetwork

Targets (104):
Pole, Dnmt1, Fignl1, Orc2, Rfc2, Pold1, Ezh2, Lig1, Anln, Prim1, Ccna2, Rrm2, Clspn, Ndc80, Cdc45, Plk1, Rpa3, Ncapg, Slbp, Cse1l, Fbxo5, Cks2, Mcm6, Tpx2, Sgo1,
Ncaph, Nasp, Skp2, Chaf1a, Mki67, Topbp1, Cdc20, Rrm1, Rpa2, Prim2, Orc4, Mcm10, Hmgb2, Cks1b, Kif23, Aurkb, Kif11, Tyms, Birc5, Pclaf, Chek1, Kif4, Pola2, Shcbp1, Rpa1,
Gins4, Pola1, Mcm2, Atr, Atad2, Pole2, Orc5, Rfc3, Mcm7, Ccnb2, Cdt1, Cdkn1a, Smc4, Dbf4, Uhrf1, Exo1, Bub1b, Top2a, Dnajc9, Trip13, Tk1, Rb1, Cdk2, Pcna, Pbk,
Trp53, Zwilch, Gins1, Cenph, Orc1, Asf1b, Cdc7, Ncapg2, Atrip, Kif22, Cdca5, Cenpn, Fen1, Aurka, Nup37, Cdca7, Orc3, Ccnb1, Ttk, Racgap1, Cdk1, Orc6, Timeless, Tipin, Plk4,
Mcm3, Msh2, Kntc1, Msh6
